# lung epithelium development

Organism: Homo sapiens
Source: miEAA, miRPathDB GO Biological process mature

microRNAs (7):
hsa-miR-200b-3p, hsa-miR-199a-5p, hsa-miR-140-5p, hsa-miR-6835-3p, hsa-miR-429, hsa-miR-200c-3p, hsa-miR-4278
